FBXW7-AS1
Homo sapiens, Enrichr library lncHUB lncRNA Co-Expression

Set type: genes whose expression correlates most with the named gene across public RNA-seq samples
Resource: https://amp.pharm.mssm.edu/lnchub/

Genes (100):
- GABRA4 (gamma-aminobutyric acid type A receptor subunit alpha4)
- BTBD8 (BTB domain containing 8)
- DNM1 (dynamin 1)
- SCAPER (S-phase cyclin A associated protein in the ER)
- BSN (bassoon presynaptic cytomatrix protein)
- SV2B (synaptic vesicle glycoprotein 2B)
- ZFP91-CNTF (ZFP91-CNTF readthrough (NMD candidate))
- WDR47 (WD repeat domain 47)
- SLC17A7 (solute carrier family 17 member 7)
- DNAJC6 (DnaJ heat shock protein family (Hsp40) member C6)
- FBXO41 (F-box protein 41)
- SCN2B (sodium voltage-gated channel beta subunit 2)
- SNCB (synuclein beta)
- TTBK2 (tau tubulin kinase 2)
- NRGN (neurogranin)
- WDR7 (WD repeat domain 7)
- PPP3R1 (protein phosphatase 3 regulatory subunit B, alpha)
- C1QL3 (complement C1q like 3)
- HTR5A (5-hydroxytryptamine receptor 5A)
- SLC4A10 (solute carrier family 4 member 10)
- PHF24 (PHD finger protein 24)
- CREG2 (cellular repressor of E1A stimulated genes 2)
- PRKCB (protein kinase C beta)
- SCN2A (sodium voltage-gated channel alpha subunit 2)
- KIF2A (kinesin family member 2A)
- KCNS2 (potassium voltage-gated channel modifier subfamily S member 2)
- HERC1 (HECT and RLD domain containing E3 ubiquitin protein ligase family member 1)
- PTPN5 (protein tyrosine phosphatase non-receptor type 5)
- IDS (iduronate 2-sulfatase)
- AKAP11 (A-kinase anchoring protein 11)
- HTR2A (5-hydroxytryptamine receptor 2A)
- SNAP25 (synaptosome associated protein 25)
- FBXW7 (F-box and WD repeat domain containing 7)
- DPP8 (dipeptidyl peptidase 8)
- RAPGEF2 (Rap guanine nucleotide exchange factor 2)
- VSNL1 (visinin like 1)
- CYP46A1 (cytochrome P450 family 46 subfamily A member 1)
- MEF2C (myocyte enhancer factor 2C)
- KCNA2 (potassium voltage-gated channel subfamily A member 2)
- PRKCG (protein kinase C gamma)
- RBFOX1 (RNA binding fox-1 homolog 1)
- GABRG2 (gamma-aminobutyric acid type A receptor subunit gamma2)
- CACNG8 (calcium voltage-gated channel auxiliary subunit gamma 8)
- STX1B (syntaxin 1B)
- CHN1 (chimerin 1)
- HPCAL4 (hippocalcin like 4)
- CNKSR2 (connector enhancer of kinase suppressor of Ras 2)
- MAP1A (microtubule associated protein 1A)
- MYT1L (myelin transcription factor 1 like)
- SLC12A5 (solute carrier family 12 member 5)
- FRMPD4 (FERM and PDZ domain containing 4)
- SGTB (small glutamine rich tetratricopeptide repeat co-chaperone beta)
- SVOP (SV2 related protein)
- KIAA0513 (KIAA0513)
- GRIN2B (glutamate ionotropic receptor NMDA type subunit 2B)
- TRAPPC11 (trafficking protein particle complex subunit 11)
- CAMKV (CaM kinase like vesicle associated)
- ERC2 (ELKS/RAB6-interacting/CAST family member 2)
- RFPL1 (ret finger protein like 1)
- NSF (N-ethylmaleimide sensitive factor, vesicle fusing ATPase)
- UBR3 (ubiquitin protein ligase E3 component n-recognin 3)
- KIF5A (kinesin family member 5A)
- ERCC6L2 (ERCC excision repair 6 like 2)
- GRIN1 (glutamate ionotropic receptor NMDA type subunit 1)
- APC (APC regulator of Wnt signaling pathway)
- NEUROD6 (neuronal differentiation 6)
- PAFAH1B1 (platelet activating factor acetylhydrolase 1b regulatory subunit 1)
- SYNJ1 (synaptojanin 1)
- SYN2 (synapsin II)
- SCN8A (sodium voltage-gated channel alpha subunit 8)
- SYT1 (synaptotagmin 1)
- AK5 (adenylate kinase 5)
- RGS7BP (regulator of G protein signaling 7 binding protein)
- PACSIN1 (protein kinase C and casein kinase substrate in neurons 1)
- NCDN (neurochondrin)
- MYCBP2 (MYC binding protein 2)
- CACNG3 (calcium voltage-gated channel auxiliary subunit gamma 3)
- ARHGAP19-SLIT1 (ARHGAP19-SLIT1 readthrough (NMD candidate))
- RAB3A (RAB3A, member RAS oncogene family)
- SMIM43 (small integral membrane protein 43)
- RNF111 (ring finger protein 111)
- DDN (dendrin)
- SNAP91 (synaptosome associated protein 91)
- PPP3CB (protein phosphatase 3 catalytic subunit beta)
- PLEKHM3 (pleckstrin homology domain containing M3)
- DIRAS2 (DIRAS family GTPase 2)
- NAPB (NSF attachment protein beta)
- DLG4 (discs large MAGUK scaffold protein 4)
- KLC1 (kinesin light chain 1)
- CAMK2A (calcium/calmodulin dependent protein kinase II alpha)
- SULT4A1 (sulfotransferase family 4A member 1)
- SYN1 (synapsin I)
- PJA2 (praja ring finger ubiquitin ligase 2)
- RIMS3 (regulating synaptic membrane exocytosis 3)
- SLC6A7 (solute carrier family 6 member 7)
- SLC9A6 (solute carrier family 9 member A6)
- PHYHIP (phytanoyl-CoA 2-hydroxylase interacting protein)
- MAGEE1 (MAGE family member E1)
- YWHAG (tyrosine 3-monooxygenase/tryptophan 5-monooxygenase activation protein gamma)
- RAPGEF4 (Rap guanine nucleotide exchange factor 4)
